Organism: Candida tropicalis MYA-3404
Source: Gene Ontology annotations
Aspect: biological process
Evidence codes: IEA electronic annotation

Genes annotated directly (3):
- FAD3 (Fad3p): acts upstream of or within, IEA
- OLE1 (stearoyl-CoA 9-desaturase): acts upstream of or within, IEA
- FAD2 (Fad2p): acts upstream of or within, IEA

Further genes annotated to more specific terms (1):
OLE2

GO term: unsaturated fatty acid biosynthetic process
The chemical reactions and pathways resulting in the formation of an unsaturated fatty acid, any fatty acid containing one or more double bonds between carbon atoms.
Identifier: GO:0006636
Synonyms: unsaturated fatty acid anabolism; unsaturated fatty acid biosynthesis; unsaturated fatty acid formation; unsaturated fatty acid synthesis
Parent terms: is a fatty acid biosynthetic process; is a unsaturated fatty acid metabolic process
Child terms with annotated genes: prostanoid biosynthetic process (1)
